Pathway: Ras Signaling Pathway
Species: Homo sapiens
Database: SMPDB, Enrichment Map gene sets
Identifier: SMP0063784

Genes (24):
AKT1, APAF1, BAD, BCL2L1, CASP9, CDC42, CHUK, CYCS, ELK1, FOXO4, HRAS, MAP2K1, MAPK3, PIK3CA, PLD1, RAC1, RAF1, RALA, RALBP1, RALGDS, RHOA, SMAD3, SMAD4, VAV3
